Organism: Homo sapiens
Source: Harmonizome dataset GO Biological Process Annotations 2025
Set type: biological process
Association: gene-biological process associations from curated gene annotations
Measurement: association by literature curation

Genes (13):
- ADPRS (ADP-ribosylserine hydrolase)
- APEX1 (apurinic/apyrimidinic endodeoxyribonuclease 1)
- FEN1 (flap structure-specific endonuclease 1)
- LRIG1 (leucine rich repeats and immunoglobulin like domains 1)
- LRIG3 (leucine rich repeats and immunoglobulin like domains 3)
- NEIL1 (nei like DNA glycosylase 1)
- PARG (poly(ADP-ribose) glycohydrolase)
- PNKP (polynucleotide kinase 3'-phosphatase)
- POLD1 (DNA polymerase delta 1, catalytic subunit)
- POLE (DNA polymerase epsilon, catalytic subunit)
- POLG2 (DNA polymerase gamma 2, accessory subunit)
- POLGARF (POLG alternative reading frame)
- POLL (DNA polymerase lambda)

Set: base-excision repair, gap-filling
Repair of the damaged strand by the combined action of an apurinic endouclease that degrades a few bases on the damaged strand and a polymerase that synthesizes a 'patch' in the 5' to 3' direction, using the undamaged strand as a template. (Gene Ontology, GO_0006287)
Link: http://amigo.geneontology.org/amigo/term/GO:0006287
